GO term: myofibril
Species: Bos taurus
Database: Gene Ontology annotations
Description: The contractile element of skeletal and cardiac muscle; a long, highly organized bundle of actin, myosin, and other proteins that contracts by a sliding filament mechanism.
Identifier: GO:0030016
Parent terms: is a contractile muscle fiber
Child terms with annotated genes: sarcomere (134); myofilament (15); costamere (5); cardiac myofibril (6)
Aspect: cellular component
Evidence codes: IBA biological aspect of ancestor; IDA direct assay; IEA electronic annotation; ISS sequence or structural similarity

Genes annotated directly (9):
- MYL7 (myosin light chain 7): is active in, IBA
- MYL12B (myosin, light chain 12B, regulatory): is active in, IBA
- TMOD1 (tropomodulin 1): located in, ISS; IEA
- CAPN3 (calpain 3): located in, ISS
- MYH2 (myosin heavy chain 2): located in, IDA PMID:8634266; IEA
- TWF1 (twinfilin actin binding protein 1): is active in, IBA
- TPM1 (tropomyosin 1): located in, IDA PMID:8634266
- MYH7 (myosin heavy chain 7): located in, IEA; ISS
- MYL2 (myosin light chain 2): located in, IEA | is active in, IBA

Genes annotated directly: located in, IEA (18):
ABRA ACTG1 ANKRD1 CALD1 LMOD1 LRRC10 MYH1 MYH13 MYH15 MYH4 MYH6 MYH7B MYH8 MYL1 NRAP PLEC SCO2 VCL

Further genes annotated to more specific terms (126):
- A0A3Q1MNZ5
- ACTA1 (actin alpha 1, skeletal muscle)
- ACTA2 (actin alpha 2, smooth muscle)
- ACTC1 (actin alpha cardiac muscle 1)
- ACTN1 (actinin alpha 1)
- ACTN2 (actinin alpha 2)
- ACTN3 (actinin alpha 3)
- ACTN4 (actinin alpha 4)
- ADPRHL1 (ADP-ribosylhydrolase like 1)
- AHNAK (AHNAK nucleoprotein)
- AKAP4 (A-kinase anchoring protein 4)
- ANKRD2 (ankyrin repeat domain 2)
- ANKRD23 (ankyrin repeat domain 23)
- ARHGEF25 (Rho guanine nucleotide exchange factor 25)
- ASB2 (ankyrin repeat and SOCS box containing 2)
- ATP2B4 (ATPase plasma membrane Ca2+ transporting 4)
- BAG3 (BAG cochaperone 3)
- BBS5 (Bardet-Biedl syndrome 5)
- BMP10 (bone morphogenetic protein 10)
- C28H10orf71 (chromosome 28 C10orf71 homolog)
- CACNA1S (calcium voltage-gated channel subunit alpha1 S)
- CALM2 (calmodulin 2)
- CAVIN4 (caveolae associated protein 4)
- CFL2 (cofilin 2)
- CMYA5 (cardiomyopathy associated 5)
- CSRP1 (cysteine and glycine rich protein 1)
- CSRP2 (cysteine and glycine rich protein 2)
- CSRP3 (cysteine and glycine rich protein 3)
- DCTN4 (dynactin subunit 4)
- DES (desmin)
- DNAJB4 (DnaJ heat shock protein family (Hsp40) member B4)
- DNAJB6 (DnaJ heat shock protein family (Hsp40) member B6)
- DST (dystonin)
- FBP2 (fructose-bisphosphatase 2)
- FBXL22 (F-box and leucine rich repeat protein 22)
- FHL2 (four and a half LIM domains 2)
- FHL3 (four and a half LIM domains 3)
- FKBP1A (FKBP prolyl isomerase 1A)
- FKBP1B (FKBP prolyl isomerase 1B)
- FXR1 (FMR1 autosomal homolog 1)
- GGPS1 (geranylgeranyl diphosphate synthase 1)
- GLRX3 (glutaredoxin 3)
- HSPB1 (heat shock protein family B (small) member 1)
- IGFN1 (immunoglobulin like and fibronectin type III domain containing 1)
- ILK (integrin linked kinase)
- ITGB1BP2 (integrin subunit beta 1 binding protein 2)
- JPH1 (junctophilin 1)
- JPH2 (junctophilin 2)
- JUP (junction plakoglobin)
- KAT2B (lysine acetyltransferase 2B)
- KCNN1 (potassium calcium-activated channel subfamily N member 1)
- KCNN2 (potassium calcium-activated channel subfamily N member 2)
- KCNN3 (potassium calcium-activated channel subfamily N member 3)
- KRT19 (keratin 19)
- KY (kyphoscoliosis peptidase)
- LDB3 (LIM domain binding 3)
- LMOD3 (leiomodin 3)
- LRRC39 (leucine rich repeat containing 39)
- MMP2 (matrix metallopeptidase 2)
- MTM1 (myotubularin 1)
- MTMR12 (myotubularin related protein 12)
- MYBPC3 (myosin binding protein C3)
- MYBPHL (myosin binding protein H like)
- MYL3 (myosin light chain 3)
- MYO18B (myosin XVIIIB)
- MYOM1 (myomesin 1)
- MYOM2 (myomesin 2)
- MYOM3 (myomesin 3)
- MYOT (myotilin)
- MYOZ1 (myozenin 1)
- MYOZ2 (myozenin 2)
- MYOZ3 (myozenin 3)
- MYPN (myopalladin)
- MYZAP (myocardial zonula adherens protein)
- NBR1 (NBR1 autophagy cargo receptor)
- NEB (nebulin)
- NEBL (nebulette)
- NEXN (nexilin F-actin binding protein)
- NOS1 (nitric oxide synthase 1)
- PALLD (palladin, cytoskeletal associated protein)
- PARVA (parvin alpha)
- PARVB (parvin beta)
- PDLIM1 (PDZ and LIM domain 1)
- PDLIM2 (PDZ and LIM domain 2)
- PDLIM3 (PDZ and LIM domain 3)
- PDLIM4 (PDZ and LIM domain 4)
- PDLIM7 (PDZ and LIM domain 7)
- POLR2M (RNA polymerase II subunit M)
- PPP1R12A (protein phosphatase 1 regulatory subunit 12A)
- PPP1R12B (protein phosphatase 1 regulatory subunit 12B)
- PPP2R5A (protein phosphatase 2 regulatory subunit B'alpha)
- PPP3CA (protein phosphatase 3 catalytic subunit alpha)
- PPP3CB (protein phosphatase 3 catalytic subunit beta)
- PYROXD1 (pyridine nucleotide-disulphide oxidoreductase domain 1)
- RYR1 (ryanodine receptor 1)
- RYR2 (ryanodine receptor 2)
- SCN1A (sodium voltage-gated channel alpha subunit 1)
- SCN3B (sodium voltage-gated channel beta subunit 3)
- SCN5A (sodium voltage-gated channel alpha subunit 5)
- SMN2 (survival of motor neuron 2, centromeric)
- SMPX (small muscle protein X-linked)
- SPTBN1 (spectrin beta, non-erythrocytic 1)
- SQSTM1 (sequestosome 1)
- STUB1 (STIP1 homology and U-box containing protein 1)
- SYNE2 (spectrin repeat containing nuclear envelope protein 2)
- SYNM (synemin)
- SYNPO (synaptopodin)
- SYNPO2 (synaptopodin 2)
- SYNPO2L (synaptopodin 2 like)
- TCAP (titin-cap)
- TMOD2 (tropomodulin 2)
- TMOD3 (tropomodulin 3)
- TMOD4 (tropomodulin 4)
- TNNC1 (troponin C1, slow skeletal and cardiac type)
- TNNI1 (troponin I1, slow skeletal type)
- TNNI2 (troponin I2, fast skeletal type)
- TNNI3 (troponin I3, cardiac type)
- TNNT1 (troponin T1, slow skeletal type)
- TNNT2 (troponin T2, cardiac type)
- TNNT3 (troponin T3, fast skeletal type)
- TRIM32 (tripartite motif containing 32)
- TRIM54 (tripartite motif containing 54)
- TRIM63 (tripartite motif containing 63)
- TUFT1 (tuftelin 1)
- UNC45B (unc-45 myosin chaperone B)
- XIRP2 (xin actin binding repeat containing 2)
